Organism: Homo sapiens
Source: Enrichr library DepMap WG CRISPR Screens Sanger CellLines 2019
Set type: genes whose CRISPR knockout reduces the fitness of a cancer cell line
Resource: https://depmap.org/

Genes (31):
ACTR3, CDK2, CFHR5, CTAGE9, DDX3X, DEFB106B, DEFB4A, ELF2, ERCC6L, GOLGA6B, GPX4, IFNA4, IQCB1, ISCA1, ITGAV, ITGB5, LCE2B, MAP1LC3B, MT1H, NCKAP1, NHLRC2, PFDN1, PHGR1, PLA2G10, PPP3CB,
PRAMEF11, PRKRA, PSMC5, SEPSECS, SNX6, ZNF431

Set: YH-13
